# gadd45b

Organism: Homo sapiens
Source: Harmonizome dataset GeneRIF Biological Term Annotations
Set type: biological term
Association: gene-biological term associations from literature-supported statements describing functions of genes
Measurement: association by literature curation

growth arrest and DNA-damage-inducible, beta. This gene is a member of a group of genes whose transcript levels are increased following stressful growth arrest conditions and treatment with DNA-damaging agents. The genes in this group respond to environmental stresses by mediating activation of the p38/JNK pathway. This activation is mediated via their proteins binding and activating MTK1/MEKK4 kinase, which is an upstream activator of both p38 and JNK MAPKs. The function of these genes or their protein products is involved in the regulation of growth and apoptosis. These genes are regulated by different mechanisms, but they are often coordinately expressed and can function cooperatively in inhibiting cell growth. [provided by RefSeq, Jul 2008] (NCBI Entrez Gene Database, 4616)

Genes (6):
FAS, GADD45B, MAP2K7, MAPK14, NR1I3, RB1
